PD233219
Homo sapiens, Probes & Drugs

Targets (9):
- ALDH1A1 (aldehyde dehydrogenase 1 family member A1): biochemical pActivity 5.5
- CBFB (core-binding factor subunit beta): biochemical pActivity 5.3
- GAA (alpha glucosidase): biochemical pActivity 4.25
- HTT (huntingtin): biochemical pActivity 4.45
- KDM4E (lysine demethylase 4E): biochemical pActivity 6.15
- LMNA (lamin A/C): biochemical pActivity 4.45
- MAPT (microtubule associated protein tau): biochemical pActivity 4.75
- RECQL (RecQ like helicase): biochemical pActivity 5.15
- RUNX1 (RUNX family transcription factor 1): biochemical pActivity 5.3
